GO term: triglyceride transfer activity
Species: Bos taurus
Database: Gene Ontology annotations
Description: Directly binding to a triglyceride and delivering it either to an acceptor molecule or to a specific location.
Identifier: GO:0140344
Synonyms: triglyceride carrier activity
Parent terms: is a lipid transfer activity
Aspect: molecular function
Evidence codes: IDA direct assay; IEA electronic annotation; IMP mutant phenotype

Genes annotated directly (1):
- MTTP (microsomal triglyceride transfer protein): enables, IDA PMID:15897609; IMP PMID:8876250; IEA
